Organism: Homo sapiens
Source: Probes & Drugs

Targets (6):
- KDM1A (lysine demethylase 1A): inhibitor; biochemical pActivity 6.4; cellular pActivity 7.27
- HTR2A (5-hydroxytryptamine receptor 2A): biochemical pActivity 4.7
- SCN5A (sodium voltage-gated channel alpha subunit 5): biochemical pActivity 4.1
- MAOB (monoamine oxidase B): biochemical pActivity 4.7
- DRD2 (dopamine receptor D2): biochemical pActivity 4.7
- SLC6A4 (solute carrier family 6 member 4): biochemical pActivity 4.1

Compound: GSK-2879552
